fibrinolysis
Xenopus laevis, Gene Ontology annotations

A process that solubilizes fibrin in the bloodstream of a multicellular organism, chiefly by the proteolytic action of plasmin.

Identifier: GO:0042730
Parent terms: is a negative regulation of blood coagulation
Aspect: biological process
Evidence codes: IEA electronic annotation

Genes annotated directly (2):
- cpb2.L (carboxypeptidase B2 L homeolog): acts upstream of or within, IEA
- cpb2.S (carboxypeptidase B2 S homeolog): acts upstream of or within, IEA
